methylmalonic acidemia
Homo sapiens, Harmonizome dataset HPO Gene-Disease Associations

An organic acidemia that involves an accumulation of methylmalonic acid in the blood. (Human Disease Ontology, DOID_14749)

Link: http://compbio.charite.de/hpoweb/showterm?id=HP:0002912
Set type: phenotype
Association: gene-phenotype associations by mapping disease genes to disease phenotypes
Measurement: association by data aggregation

Genes (10):
- SUCLA2 (succinate-CoA ligase ADP-forming subunit beta)
- MMACHC (metabolism of cobalamin associated C)
- LMBRD1 (LMBR1 domain containing 1)
- ABCD4 (ATP binding cassette subfamily D member 4)
- MCEE (methylmalonyl-CoA epimerase)
- MMAA (metabolism of cobalamin associated A)
- HCFC1 (host cell factor C1)
- MMADHC (metabolism of cobalamin associated D)
- MMUT (methylmalonyl-CoA mutase)
- MMAB (metabolism of cobalamin associated B)
